Phenotype: absent neural fold
Species: Xenopus laevis
Database: Xenbase phenotype annotations
Description: Absence of neural fold.
Identifier: XPO:0125265
Synonyms: missing neural fold

Genes whose perturbation gives this phenotype (2):
- pqbp1.L (polyglutamine binding protein 1 L homeolog): morpholino injection PMID:25209246
- pqbp1.S (polyglutamine binding protein 1 S homeolog): morpholino injection PMID:25209246
